GO0006820 anion transport
Homo sapiens, miEAA, miRWalk GO mature

microRNAs (23):
hsa-miR-106a-5p, hsa-miR-10a-5p, hsa-miR-124-3p, hsa-miR-125b-5p, hsa-miR-1301-3p, hsa-miR-132-3p, hsa-miR-15b-5p, hsa-miR-16-5p, hsa-miR-196a-5p, hsa-miR-197-3p, hsa-miR-21-5p, hsa-miR-26b-5p, hsa-miR-320a-3p, hsa-miR-320c, hsa-miR-335-5p, hsa-miR-455-3p, hsa-miR-484, hsa-miR-615-3p, hsa-miR-7-5p, hsa-miR-744-5p, hsa-miR-877-5p, hsa-miR-92a-3p, hsa-miR-98-5p
